Organism: Bos taurus
Source: Gene Ontology annotations
Aspect: molecular function
Evidence codes: IEA electronic annotation

Genes annotated directly (1):
- SLC35A1 (solute carrier family 35 member A1): enables, IEA

GO term: CMP-N-acetylneuraminate transmembrane transporter activity
Enables the transfer of a CMP-N-acetylneuraminate from one side of a membrane to the other.
Identifier: GO:0005456
Parent terms: is a pyrimidine nucleotide-sugar transmembrane transporter activity
